PD179207
Homo sapiens, Probes & Drugs

Targets (4):
- DRD2 (dopamine receptor D2): biochemical pActivity 7.57
- HTR1A (5-hydroxytryptamine receptor 1A): biochemical pActivity 8.1
- HTR2A (5-hydroxytryptamine receptor 2A): biochemical pActivity 7.55
- KCNH2 (potassium voltage-gated channel subfamily H member 2): cellular pActivity 5.62
